# erectile dysfunction

Organism: Homo sapiens
Source: Harmonizome dataset GAD Gene-Disease Associations
Set type: disease
Association: gene-disease associations curated from genetic association studies
Measurement: genetic association by data aggregation from genome-wide association and other genetic association studies

Genes (14):
- AOPEP (aminopeptidase O (putative))
- CELA2A (chymotrypsin like elastase 2A)
- GLI2 (GLI family zinc finger 2)
- TTC7A (tetratricopeptide repeat domain 7A)
- MTHFR (methylenetetrahydrofolate reductase)
- ACE (angiotensin I converting enzyme)
- CNNM3 (cyclin and CBS domain divalent metal cation transport mediator 3)
- FSHR (follicle stimulating hormone receptor)
- RMDN2 (regulator of microtubule dynamics 2)
- LRP1B (LDL receptor related protein 1B)
- GNB3 (G protein subunit beta 3)
- PTGFRN (prostaglandin F2 receptor inhibitor)
- NOS3 (nitric oxide synthase 3)
- PGR (progesterone receptor)
